histidine-tRNA ligase activity
Bos taurus, Gene Ontology annotations

Catalysis of the reaction: ATP + L-histidine + tRNA(His) = AMP + diphosphate + L-histidyl-tRNA(His).

Identifier: GO:0004821
Synonyms: histidyl-tRNA synthetase activity
Parent terms: is a aminoacyl-tRNA ligase activity
Aspect: molecular function
Evidence codes: IBA biological aspect of ancestor; IEA electronic annotation; ISS sequence or structural similarity

Genes annotated directly (2):
- HARS2 (histidyl-tRNA synthetase 2, mitochondrial): enables, IEA; ISS; IBA
- HARS1 (histidyl-tRNA synthetase 1): enables, IEA; ISS; IBA
